# Short-Rib Thoracic Dysplasia 17 with or without Polydactyly

Organism: Rattus norvegicus
Source: Rat Genome Database disease ontology annotations
Evidence codes: ISO sequence orthology

Genes annotated directly (1):
- Dynlt2b (dynein light chain Tctex-type 2B): ISO from OMIM; ISO from ClinVar PMID:17576681

Identifier: DOID:9001805
Synonyms: DYNLT2B-RELATED CONDITION; DYNLT2B-RELATED DISORDERS; SRTD17
Parent terms: is a asphyxiating thoracic dystrophy
